Gene list: NCIH2023
Species: Homo sapiens
Database: Harmonizome dataset CCLE Cell Line Gene Mutation Profiles
Description: disease: adenocarcinoma; non-small cell lung cancer (lung primary) (Cell Line Ontology, CLO_0008039)
Set type: cell line
Association: gene-cell line associations by mutation of gene in cell line
Measurement: gene mutation by hybrid capture sequencing

Genes (125):
- AAK1 (AP2 associated kinase 1)
- ABCA3 (ATP binding cassette subfamily A member 3)
- ADAM17 (ADAM metallopeptidase domain 17)
- ADAM18 (ADAM metallopeptidase domain 18)
- ADAM28 (ADAM metallopeptidase domain 28)
- ADGRB1 (adhesion G protein-coupled receptor B1)
- AKAP12 (A-kinase anchoring protein 12)
- AKAP9 (A-kinase anchoring protein 9)
- AKT2 (AKT serine/threonine kinase 2)
- ALPK2 (alpha kinase 2)
- APC (APC regulator of Wnt signaling pathway)
- AR (androgen receptor)
- ARHGEF12 (Rho guanine nucleotide exchange factor 12)
- ARID1A (AT-rich interaction domain 1A)
- ATR (ATR checkpoint kinase)
- BCL11B (BCL11 transcription factor B)
- BCL2L1 (BCL2 like 1)
- BIRC6 (baculoviral IAP repeat containing 6)
- BMP2K (BMP2 inducible kinase)
- BRSK1 (BR serine/threonine kinase 1)
- CACNB2 (calcium voltage-gated channel auxiliary subunit beta 2)
- CCDC170 (coiled-coil domain containing 170)
- CDK11B (cyclin dependent kinase 11B)
- CEP43 (centrosomal protein 43)
- CFI (complement factor I)
- CHD5 (chromodomain helicase DNA binding protein 5)
- CLTCL1 (clathrin heavy chain like 1)
- COQ8A (coenzyme Q8A)
- CREB3L2 (cAMP responsive element binding protein 3 like 2)
- CSMD3 (CUB and Sushi multiple domains 3)
- CSNK1A1 (casein kinase 1 alpha 1)
- CTNNA2 (catenin alpha 2)
- CUBN (cubilin)
- DGKB (diacylglycerol kinase beta)
- DNAH8 (dynein axonemal heavy chain 8)
- DYRK1A (dual specificity tyrosine phosphorylation regulated kinase 1A)
- EIF2AK3 (eukaryotic translation initiation factor 2 alpha kinase 3)
- EIF4B (eukaryotic translation initiation factor 4B)
- EP300 (EP300 lysine acetyltransferase)
- EPHA5 (EPH receptor A5)
- EPHA6 (EPH receptor A6)
- ERBB4 (erb-b2 receptor tyrosine kinase 4)
- FBN1 (fibrillin 1)
- FER (FER tyrosine kinase)
- FGFR2 (fibroblast growth factor receptor 2)
- FGFR3 (fibroblast growth factor receptor 3)
- FIP1L1 (factor interacting with PAPOLA and CPSF1)
- FLI1 (Fli-1 proto-oncogene, ETS transcription factor)
- FN1 (fibronectin 1)
- GLI2 (GLI family zinc finger 2)
- GRIK1 (glutamate ionotropic receptor kainate type subunit 1)
- GUCY2C (guanylate cyclase 2C)
- HDAC2 (histone deacetylase 2)
- HDAC8 (histone deacetylase 8)
- HOXD13 (homeobox D13)
- ILK (integrin linked kinase)
- ISG15 (ISG15 ubiquitin like modifier)
- ITK (IL2 inducible T cell kinase)
- ITPR2 (inositol 1,4,5-trisphosphate receptor type 2)
- JARID2 (jumonji and AT-rich interaction domain containing 2)
- KDR (kinase insert domain receptor)
- KIT (KIT proto-oncogene, receptor tyrosine kinase)
- KMT2C (lysine methyltransferase 2C)
- LRGUK (leucine rich repeats and guanylate kinase domain containing)
- MAML3 (mastermind like transcriptional coactivator 3)
- MAP3K1 (mitogen-activated protein kinase kinase kinase 1)
- MAP3K12 (mitogen-activated protein kinase kinase kinase 12)
- MAP3K14 (mitogen-activated protein kinase kinase kinase 14)
- MAP3K2 (mitogen-activated protein kinase kinase kinase 2)
- MAP4K2 (mitogen-activated protein kinase kinase kinase kinase 2)
- MASTL (microtubule associated serine/threonine kinase like)
- MERTK (MER proto-oncogene, tyrosine kinase)
- MIEN1 (migration and invasion enhancer 1)
- MLLT3 (MLLT3 super elongation complex subunit)
- MST1R (macrophage stimulating 1 receptor)
- MTUS2 (microtubule associated scaffold protein 2)
- MYO18B (myosin XVIIIB)
- NCAM1 (neural cell adhesion molecule 1)
- NCOA3 (nuclear receptor coactivator 3)
- NEK10 (NIMA related kinase 10)
- NPR1 (natriuretic peptide receptor 1)
- NR1H2 (nuclear receptor subfamily 1 group H member 2)
- NRK (Nik related kinase)
- NSD2 (nuclear receptor binding SET domain protein 2)
- NYNRIN (NYN domain and retroviral integrase containing)
- OLIG2 (oligodendrocyte transcription factor 2)
- PAX7 (paired box 7)
- PDE4DIP (phosphodiesterase 4D interacting protein)
- PDGFRB (platelet derived growth factor receptor beta)
- PICALM (phosphatidylinositol binding clathrin assembly protein)
- PIK3C2G (phosphatidylinositol-4-phosphate 3-kinase catalytic subunit type 2 gamma)
- PIK3CG (phosphatidylinositol-4,5-bisphosphate 3-kinase catalytic subunit gamma)
- PKHD1 (PKHD1 ciliary IPT domain containing fibrocystin/polyductin)
- PPARGC1A (PPARG coactivator 1 alpha)
- PPP3R2 (protein phosphatase 3 regulatory subunit B, beta)
- PRAME (PRAME nuclear receptor transcriptional regulator)
- PRKCG (protein kinase C gamma)
- PRKDC (protein kinase, DNA-activated, catalytic subunit)
- PTK6 (protein tyrosine kinase 6)
- ROR2 (ROR family WNT receptor 2)
- RPGRIP1 (RPGR interacting protein 1)
- RPS6KA5 (ribosomal protein S6 kinase A5)
- SACS (sacsin molecular chaperone)
- SERPINA12 (serpin family A member 12)
- SMARCA4 (SWI/SNF related BAF chromatin remodeling complex subunit ATPase 4)
- SMC2 (structural maintenance of chromosomes 2)
- STAT6 (signal transducer and activator of transcription 6)
- STK16 (serine/threonine kinase 16)
- STK25 (serine/threonine kinase 25)
- STK31 (serine/threonine kinase 31)
- SULF1 (sulfatase 1)
- TAF1L (TATA-box binding protein associated factor 1 like)
- TEC (tec protein tyrosine kinase)
- TESK2 (testis associated actin remodelling kinase 2)
- TGFB1 (transforming growth factor beta 1)
- TGS1 (trimethylguanosine synthase 1)
- TP53 (tumor protein p53)
- TP73 (tumor protein p73)
- TRIM33 (tripartite motif containing 33)
- TRPS1 (transcriptional repressor GATA binding 1)
- TTN (titin)
- VEGFC (vascular endothelial growth factor C)
- VPS13B (vacuolar protein sorting 13 homolog B)
- XPO4 (exportin 4)
- YAP1 (Yes1 associated transcriptional regulator)
